Organism: Homo sapiens
Source: Probes & Drugs

Targets (7):
- RORC (RAR related orphan receptor C): biochemical pActivity 4.88
- SMN1 (survival of motor neuron 1, telomeric): biochemical pActivity 5.45
- TSHR (thyroid stimulating hormone receptor): biochemical pActivity 4.4
- NPSR1 (neuropeptide S receptor 1): biochemical pActivity 5.4
- FBXO3 (F-box protein 3): biochemical pActivity 5.3
- KDM4E (lysine demethylase 4E): biochemical pActivity 4.45
- ALDH1A1 (aldehyde dehydrogenase 1 family member A1): biochemical pActivity 5.4

Compound: PD227984
